# PMC3307061-onc2011301x21.xls-gene sets-Raouf Bip Vs Com Up

Organism: Homo sapiens
Source: Enrichr library Rummagene signatures
Set type: gene sets mined from supplementary tables of open-access papers
Resource: https://rummagene.com/

Labelled up (116):
AKIRIN1, APOD, ARHGAP23, ARL4D, ARSI, AXL, B3GLCT, BEX4, BOC, BRD4, BRSK1, C1QTNF12, CASP2, CAV1, CCDC3, CCND2, CDHR1, CEACAM21, CELSR2, CHST7, CLIC4, CNN1, COL17A1, COL4A1, COL4A2,
COL5A1, COL7A1, COL8A2, COX11, CPLX1, CSPG4, CXCL14, DBN1, DKK3, DLK2, DMKN, DNAJC18, DST, DYRK3, ELK1, EXT1, FBLN1, FEZ1, FIZ1, FLRT2, FST, GJA1, GNA13, HPF1, HTRA1,
IFFO1, IGFBP2, IGFBP6, IGFLR1, JAK3, JAM3, KIF3C, KLHL13, KRABD3, LCP1, LIMS2, LMOD1, LTB4R, LTBP3, LZTS1, MXRA8, MYLK, MYO1B, NDRG4, NGFR, NLRP2, NLRP7, NOTCH4, NRG1, OBSL1,
PAMR1, PCNX2, PCYT1B, PDE4DIP, PDE7A, PDPN, PHYKPL, PLAT, PLS3, PORCN, PRSS1, PRSS2, PRSS3, PRSS3P2, RAB3GAP2, RAB7B, RASIP1, RCN3, RHOJ, RRAS2, SAMD5, SEPTIN8, SERPINE1, SH3RF2, SH3TC1,
SPOCD1, SRBD1, THY1, TIMP3, TINAGL1, TLN1, TNNT1, TP53I11, TPM3, TPPP3, TPST2, TUBB2B, USP11, VIM, WDR47, ZNF628

Study: PMC3307061
